Organism: Homo sapiens
Source: Harmonizome dataset GeneRIF Biological Term Annotations
Set type: biological term
Association: gene-biological term associations from literature-supported statements describing functions of genes
Measurement: association by literature curation

Genes (210):
MIR21, LCN2, TGFB1, GJA1, EPCAM, CTSB, GJA5, KCNA5, CYP2D6, SLC10A1, TBX21, DAPK1, ACE, MTOR, APOE, SYK, LTA, IL1B, CYP3A5, PDCD1, VWF, CXCL14, ADAM12, MUC1, CDH2,
CLDN1, NEWENTRY, PDGFA, CCND1, NRP1, VEGFA, CRH, MUC16, GH1, MSLN, IL1RN, VDR, IL6, CRP, ERBB2, IFNG, KCNE1, TYMP, MIR199A1, HAVCR1, NQO1, ELANE, FGFR4, HAMP, MMP7,
TGM2, ADRB1, MTA1, TLR2, VCAM1, CALCA, ABCB1, HTR3A, AFP, COMT, IL6R, CALR, MIR155, HSPD1, CDH1, ADIPOQ, MIR199A2, CEACAM5, ELF1, MMP2, FABP3, EGFR, ALB, FGB, THBS1,
MBL2, MTHFR, EPO, TYMS, IGF1, MMP13, SMAD4, UMOD, TNNT2, SLC2A3, TWIST1, EGF, CDKN1B, POMC, MUC2, NPPB, ADAMTS13, TNNI1, FGA, OPRM1, CYP11B1, SERPINA3, BNIP3, NBN, HSPA1A,
LEP, PTP4A3, HDGF, KEAP1, SCN9A, RRM1, PIK3CA, SERPINC1, PPARG, TERC, S100B, MGMT, MRE11, PITX2, DRD2, HCRT, IL10, FABP1, HTR3B, RNASE3, TLR4, CTNNB1, FER, NOS1, PNKD,
AFAP1L2, SNCA, MAOB, UGT2B7, SHBG, TP53, F5, GSTP1, SPP1, GPC3, KRT20, COL1A1, CD274, KRT19, KLF6, SERPINE1, KRAS, NPPA, AGT, VIL1, MACC1, MIF, PPARD, MTRR, TNF,
PDGFB, TAC1, IGF1R, TOP2A, AMH, MIR195, FHIT, BCHE, MKI67, HBA1, DLL4, GLI1, PTGS1, SATB1, C5, PLAU, GDF5, NUCLEOLIN, SELE, EPHA2, TUBB3, TNNI3, PTGS2, F2, ABCB4,
LBP, LIPC, ERCC1, SMO, CCL5, IL2, PPARGC1A, UNC5B, CYP11B2, GSTM3, GOLPH3, GATA3, CXCL8, COL3A1, BIRC5, KCNJ6, GPT, MMP9, PTEN, ALDH1A1, PJA2, CD276, RETN, CCN2, PGR,
CYP3A4, HMOX1, ESR1, HIF1A, MASP2, ABCB11, FGFR3, ACHE, HSPA8, PER3

Set: postoperative
